# cerebral creatine deficiency syndrome 1

Organism: Homo sapiens
Source: Rat Genome Database disease ontology annotations
Evidence codes: EXP inferred from experiment; IAGP association of genotype and phenotype; ISS sequence or structural similarity

A cerebral creatine deficiency syndrome that is characterized by mental retardation, severe speech delay, behavioral abnormalities and seizures, has material basis in mutation in the SLC6A8 gene on chromosome Xq28.

Genes annotated directly (4):
- TRPV4 (transient receptor potential cation channel subfamily V member 4): IAGP from ClinVar PMID:25741868
- SLC6A8 (solute carrier family 6 member 8): EXP from CTD PMID:11326334; IAGP from ClinVar; IAGP from OMIM; 22 more
- SYNE1 (spectrin repeat containing nuclear envelope protein 1): IAGP from ClinVar PMID:26467025
- ZFP92 (ZFP92 zinc finger protein): IAGP from ClinVar PMID:10480214

Identifier: DOID:0050800
Synonyms: CCDS1; creatine deficiency syndrome 1; creatine deficiency, X-linked; creatine transporter defect; creatine transporter deficiency; SLC6A8-related creatine transporter deficiency
Parent terms: is a cerebral creatine deficiency syndrome; is a Metabolic Brain Diseases, Inborn; is a X-Linked Intellectual Developmental Disorders
